Organism: Homo sapiens
Source: Gene Ontology annotations
Aspect: biological process
Evidence codes: IDA direct assay; IEA electronic annotation

Genes annotated directly (2):
- SLC25A17 (solute carrier family 25 member 17): involved in, IEA
- SLC25A42 (solute carrier family 25 member 42): involved in, IDA PMID:19429682

GO term: AMP transport
The directed movement of AMP, adenosine monophosphate, into, out of or within a cell, or between cells, by means of some agent such as a transporter or pore.
Identifier: GO:0080121
Synonyms: adenosine monophosphate transport
Parent terms: is a purine ribonucleotide transport; is a adenine nucleotide transport
